Organism: Homo sapiens
Source: Harmonizome dataset COSMIC Cell Line Gene Mutation Profiles
Set type: cell line
Association: gene-cell line associations by mutation of gene in cell line
Measurement: gene mutation by data aggregation

Genes (369):
HPS5, DNAAF11, SLC44A5, ACCSL, CPS1, FAM117A, STON2, ZNF697, OR1S1, FAT2, SLC30A10, CEP128, COPS9, SMPDL3A, EXOSC2, ZNF592, AHSA2P, MTMR9, DCAF8L1, FKBP15, BTBD7, MAGEE1, CACNA1D, HGS, PKD1,
PAPPA, KLHL26, ELOA, THNSL2, BRAP, PGLYRP3, VIPAS39, CDH13, EML5, MLH1, ARHGAP36, OR11H6, KIF1C, FNDC1, FERMT3, BSN, MAP2K5, DNAH6, PPM1F, OAS3, TRAFD1, ZNF646, ANKRD36, SOS1, TOP2A,
TAAR6, FAM110C, ZNF267, THUMPD3, IQCF1, ALDH8A1, DDX59, KALRN, EYA3, MEIG1, GCNT4, CRIPAK, DAP3, USHBP1, PLB1, B4GALNT4, DSCAM, PEX6, FBXO34, EXTL3, KIAA1755, PARD6A, GALK2, HEATR5A, SMARCC2,
MACF1, SNAPC2, IFT122, PLTP, KRT8P11, SETD4, TRIOBP, IFRD1, MST1, PUM3, TRAF4, TMEM240, TRMT6, WNT9B, SCLT1, SPTBN2, NACA, PDE1B, TDRD6, HOMEZ, PRICKLE1, TUBA1A, THOC7, OTOF, CDKL4,
NPTX1, ECHDC1, RRP12, ZNF699, GUCY1B1, COL24A1, UGT2A1, CHD6, SLC8A1, MUC4, RRM2B, ZFYVE16, MLST8, KIAA1217, MTMR14, KIR2DL3, IQCF2, GLG1, EPHA6, RXFP1, ARHGEF5, CHKB, CELSR2, ESRP1, SULT1B1,
PTPRG, GMIP, GRIK5, ZNF200, MAPT, PIP4K2B, KCNQ5, ZRSR2P1, CALN1, COPB2, ADAP2, CD163L1, DPP6, FAM234A, OR52A4P, PPL, SIGLEC10, KATNIP, KHSRP, DRC11, AKAP3, DNAH17, TBCD, OR5M8, SEC63,
ALDH1L1, GRIN1, ZNF681, ZSCAN1, DNAH1, ZNF737, CATSPERD, A2ML1, WDFY3, YWHAE, BLTP3A, REEP6, RPS8, C6, FNDC3B, SLC35E2B, ARMCX5, COQ3, PPM1L, TCTN3, TNNI3K, TUBB7P, PIWIL3, CYP2A6, DSG1,
TECPR2, SF1, COL6A6, PPP6R3, SNRPA, ADGRE1, SLC16A1, STAT3, SOX6, ABCA9, LTBP2, BEST4, SNAP25, BRAF, ZSCAN5C, TRIM28, PLEKHF1, VASN, CHGB, TSC22D1, FASN, NPAS3, MAP2K6, APEX1, UBE2D1,
TMEM132C, ABCB7, PPP4R2, HIP1R, UNC79, ACOT8, KRTAP29-1, PABPC5, TLCD3A, SMC2, MAP3K3, CIC, SDCCAG8, NSUN3, APEH, MATN1, KIR3DL3, HOXB13, SLC35A5, PLCZ1, CDK12, EEA1, FLNB, ZFP90, RHOT2,
PCCA, RPS6KB2, PCCB, MRPS31, MYBL2, SEMA5B, PXDNL, HDAC11, GCLM, PRPF40A, ZNF730, PTCH1, NLRP5, EEF2, COL4A2, PRSS8, ZBTB21, SIGLEC12, PCSK6, ZNF660, SQSTM1, TP53BP1, ZNF776, CFAP44, CRHR1,
KCNG4, PHPT1, TMA7, ZNF784, CCT6A, NFXL1, STARD10, DGKE, FMN1, RNF123, CACNA1E, PARP14, CACNA1G, AHNAK2, ARL13B, KCNH5, ERBB3, PCDHGA8, MAST4, ZC3H18, UNK, RLF, BCAS3, ADD1, CHD1L,
HEBP2, MYOF, LRCH1, RPRD1B, TECRL, POMGNT1, SKIL, NLRP4, CDKL1, RASA1, TBC1D10B, POLR2B, UTRN, CDCA2, DGKH, WDPCP, LDHA, CNBD1, ZCCHC7, GPRIN2, TNR, ZBTB46, PRR5, PLVAP, ATP5F1EP2,
ZCCHC14, TRIM2, POM121, P2RX1, SLC35E2A, SLAMF7, NUTM2G, GRK4, CYBB, KRAS, GBA1LP, CDYL, KLK1, OR11L1, TSPYL4, KIF4B, TJP3, MCF2L, ASCC3, PSD4, PCDH1, TRIM36, MMS22L, EPB41L4A, DGKB,
FABP5, COL4A3, LRRTM1, C2CD3, MYH7, BRWD1, POLR2G, OBSCN, CSMD1, GNE, EPM2A, GCDH, CAPN12, PCDHA2, ANKS3, TNIP1, PCNX3, CNOT12, CCDC97, PTPN9, TSPAN4, STIM2, CLASP2, PTPN22, MYCBP2,
POU2F1, MAEA, DNAH11, H2AC11, ZMYND10, ENPEP, TNKS2, CHPT1, EPHA3, RGS4, CLCN1, TMEM135, DNA2, AGO2, BICD2, NGF, AGAP5, ZNF181, SAMSN1

Gene set: HEY
Human ovarian carcinoma cell line. (BRENDA Tissue and Enzyme Source Ontology, BTO_0002590)
